Structure: nervous system (part 2 of 4)
Species: Mus musculus
Database: Alliance of Genome Resources curated wild-type expression
Identifier: EMAPA:16469
Parent terms: is a organ system
Child terms with annotated genes: central nervous system (11999); peripheral nervous system (4650); tail nervous system (176); cranial nerve (1591); neural crest (217); nerve (1771); ganglion (4559); neuroendocrine gland (13); glymphatic system (1)
Aspect: anatomical structure
Further genes annotated only to more specific terms: 9858

Genes expressed here, continued:
- Dio3: (TS22, RNA in situ) PMID:14681479
- Dip2a: (TS22, RNA in situ) PMID:14681479
- Dkk1 (dickkopf WNT signaling pathway inhibitor 1): (TS22, RNA in situ) PMID:14681479
- Dkk2: (TS22, RNA in situ) PMID:14681479
- Dkk3: (TS22, RNA in situ) PMID:14681479
- Dkk4: (TS22, RNA in situ) PMID:14681479
- Dlat: (TS22, RNA in situ) PMID:14681479
- Dld: (TS22, RNA in situ) PMID:14681479
- Dlk1: (TS22, RNA in situ) PMID:14681479
- Dll1 (delta like canonical Notch ligand 1): (TS22, RNA in situ) PMID:14681479; (TS20, RNA in situ) PMID:14529612; 1 more
- Dlst: (TS22, RNA in situ) PMID:14681479
- Dlx1: (TS22, RNA in situ) PMID:14681479
- Dlx2: (TS22, RNA in situ) PMID:14681479
- Dlx3 (distal-less homeobox 3): (TS22, RNA in situ) PMID:14681479
- Dlx5: (TS22, RNA in situ) PMID:14681479
- Dlx6: (TS22, RNA in situ) PMID:14681479
- Dmbx1: (TS17, RNA in situ) PMID:11731459; (TS22, RNA in situ) PMID:14681479
- Dmrt3: (TS22, RNA in situ) PMID:14681479
- Dmrta2: (TS22, RNA in situ) PMID:14681479
- Dnajb9: (TS22, RNA in situ) PMID:14681479
- Dnajc16: (TS22, RNA in situ) PMID:14681479
- Dnmt1 (DNA methyltransferase 1): (TS22, RNA in situ) PMID:14681479
- Dnmt3b: (TS22, RNA in situ) PMID:14681479
- Dnmt3l: (TS22, RNA in situ) PMID:14681479
- Dolpp1: (TS22, RNA in situ) PMID:14681479
- Dpf1: (TS22, RNA in situ) PMID:14681479
- Dpf2: (TS22, RNA in situ) PMID:14681479
- Dpm1: (TS22, RNA in situ) PMID:14681479
- Dpyd: (TS22, RNA in situ) PMID:14681479
- Dpysl2: (TS22, RNA in situ) PMID:14681479
- Dpysl3: (TS22, RNA in situ) PMID:14681479
- Dpysl4: (TS22, RNA in situ) PMID:14681479
- Drd1: (TS22, RNA in situ) PMID:14681479
- Drd2: (TS22, RNA in situ) PMID:14681479
- Drd4: (TS22, RNA in situ) PMID:14681479
- Drg1: (TS22, RNA in situ) PMID:14681479
- Dtd1: (TS22, RNA in situ) PMID:14681479
- Dtx1: (TS22, RNA in situ) PMID:14681479
- Dtymk: (TS22, RNA in situ) PMID:14681479
- Dusp1: (TS22, RNA in situ) PMID:14681479
- Dusp10: (TS22, RNA in situ) PMID:14681479
- Dusp14: (TS22, RNA in situ) PMID:14681479
- Dusp16: (TS22, RNA in situ) PMID:14681479
- Dusp22: (TS22, RNA in situ) PMID:14681479
- Dusp7: (TS22, RNA in situ) PMID:14681479
- Dusp9: (TS22, RNA in situ) PMID:14681479
- Dvl1: (TS22, RNA in situ) PMID:16487141
- Dvl2: (TS20, RNA in situ) PMID:16487141
- Dvl3: (TS20, RNA in situ) PMID:16487141
- Dyrk1a: (TS23, immunohistochemistry) PMID:9878567
- Dzip1: (TS23, RNA in situ) PMID:21267068
- E2f3: (TS22, RNA in situ) PMID:14681479
- E2f4: (TS22, RNA in situ) PMID:14681479
- E2f6: (TS22, RNA in situ) PMID:14681479
- E4f1: (TS22, RNA in situ) PMID:14681479
- Ebf1: (TS22, RNA in situ) PMID:14681479
- Ebf2: (TS19, RNA in situ) PMID:16602821
- Ech1: (TS22, RNA in situ) PMID:14681479
- Echdc2: (TS22, RNA in situ) PMID:14681479
- Echs1: (TS22, RNA in situ) PMID:14681479
- Eci2: (TS22, RNA in situ) PMID:14681479
- Ednrb (endothelin receptor type B): (TS19, RNA in situ) PMID:16602821
- Eed: (TS17, RNA in situ) PMID:18691704
- Eef2k: (TS23, RNA in situ) PMID:12213630
- Efna1: (TS22, RNA in situ) PMID:14681479
- Efna2: (TS22, RNA in situ) PMID:14681479
- Efna3: (TS22, RNA in situ) PMID:14681479
- Efna5: (TS22, RNA in situ) PMID:14681479
- Efnb1: (TS22, RNA in situ) PMID:14681479
- Efnb3: (TS22, RNA in situ) PMID:14681479
- Ehhadh: (TS22, RNA in situ) PMID:14681479
- Ehmt1: (TS22, RNA in situ) PMID:14681479
- Ehmt2: (TS22, RNA in situ) PMID:14681479
- Eif2ak1: (TS22, RNA in situ) PMID:14681479
- Elf1 (E74 like ETS transcription factor 1): (TS22, RNA in situ) PMID:14681479
- Elf2 (E74-like factor 2): (TS22, RNA in situ) PMID:14681479
- Elf4: (TS22, RNA in situ) PMID:14681479
- Elk1: (TS22, RNA in situ) PMID:14681479
- Elk3: (TS22, RNA in situ) PMID:14681479
- Elovl2: (TS22, RNA in situ) PMID:14681479
- Elovl5: (TS22, RNA in situ) PMID:14681479
- Elovl6: (TS22, RNA in situ) PMID:14681479
- Eml4: (TS18, RNA in situ) PMID:17196341
- Emp1: (TS23, RNA in situ) PMID:10521561
- En1: (TS22, RNA in situ) PMID:14681479
- Enc1 (ectodermal-neural cortex 1): (TS22, RNA in situ) PMID:14681479
- Eno1 (enolase 1, alpha non-neuron): (TS22, RNA in situ) PMID:14681479
- Eno2: (TS22, RNA in situ) PMID:14681479
- Eno3: (TS22, RNA in situ) PMID:14681479
- Enoph1: (TS22, RNA in situ) PMID:14681479
- Enpp1: (TS22, RNA in situ) PMID:14681479
- Enpp2 (ectonucleotide pyrophosphatase/phosphodiesterase 2): (TS22, RNA in situ) PMID:14681479
- Entpd1: (TS22, RNA in situ) PMID:14681479
- Entpd2 (ectonucleoside triphosphate diphosphohydrolase 2): (TS22, RNA in situ) PMID:14681479
- Entpd3 (ectonucleoside triphosphate diphosphohydrolase 3): (TS22, RNA in situ) PMID:14681479
- Entpd4 (ectonucleoside triphosphate diphosphohydrolase 4): (TS22, RNA in situ) PMID:14681479
- Entpd5 (ectonucleoside triphosphate diphosphohydrolase 5): (TS22, RNA in situ) PMID:14681479
- Entpd6: (TS22, RNA in situ) PMID:14681479
- Eomes: (TS22, RNA in situ) PMID:14681479
- Epcam: (TS22, RNA in situ) PMID:14681479
- Epcip (exosomal polycystin 1 interacting protein): (TS22, RNA in situ) PMID:14681479
- Epha3: (TS22, RNA in situ) PMID:14681479
- Epha4 (Eph receptor A4): (TS22, RNA in situ) PMID:14681479; (TS15, RNA in situ) PMID:11403717
- Epha5 (Eph receptor A5): (TS22, RNA in situ) PMID:14681479
- Epha7: (TS15, RNA in situ) PMID:11403717; (TS22, RNA in situ) PMID:14681479
- Epha8: (TS22, RNA in situ) PMID:14681479
- Ephb1: (TS22, RNA in situ) PMID:14681479
- Ephb2 (Eph receptor B2): (TS16, knock-in reporter) PMID:8689685; (TS22, RNA in situ) PMID:14681479
- Ephb6: (TS22, RNA in situ) PMID:14681479
- Ephx1: (TS22, RNA in situ) PMID:14681479
- Ephx2 (epoxide hydrolase 2, cytoplasmic): (TS22, RNA in situ) PMID:14681479
- Eps8l3: (TS22, RNA in situ) PMID:14681479
- Epyc: (TS28, RNA in situ) PMID:16602821
- Erg: (TS22, RNA in situ) PMID:14681479
- Erh: (TS22, RNA in situ) PMID:14681479
- Esam: (TS21, RNA in situ) PMID:11279107
- Esco2: (TS22, RNA in situ) PMID:14681479
- Esd: (TS22, RNA in situ) PMID:14681479
- Espl1: (TS22, RNA in situ) PMID:14681479
- Esr1: (TS22, RNA in situ) PMID:14681479
- Esrra: (TS24, RNA in situ) PMID:15226823
- Esrrb: (TS22, RNA in situ) PMID:14681479
- Esrrg: (TS17, RNA in situ) PMID:11025225
- Etfa: (TS22, RNA in situ) PMID:14681479
- Etfb: (TS22, RNA in situ) PMID:14681479
- Etfdh: (TS22, RNA in situ) PMID:14681479
- Ets1 (Ets proto-oncogene 1, transcription factor): (TS22, RNA in situ) PMID:14681479
- Ets2: (TS22, RNA in situ) PMID:14681479
- Etv6: (TS22, RNA in situ) PMID:14681479
- Eva1c (eva-1 homolog C): (TS22, RNA in situ) PMID:14681479
- Ext1: (TS22, RNA in situ) PMID:14681479
- Ext2: (TS22, RNA in situ) PMID:14681479
- Extl3 (exostosin-like glycosyltransferase 3): (TS22, RNA in situ) PMID:14681479
- Ezh2: (TS20, immunohistochemistry) PMID:21630475; (TS21, immunohistochemistry) PMID:21630475; 6 more
- Ezr: (TS22, RNA in situ) PMID:14681479
- F13a1 (coagulation factor XIII, A1 subunit): (TS22, RNA in situ) PMID:14681479
- F3: (TS15, immunohistochemistry) PMID:8686734; (TS22, immunohistochemistry) PMID:8686734
- Fabp3: (TS22, RNA in situ) PMID:14681479
- Fads1: (TS22, RNA in situ) PMID:14681479
- Fads2: (TS22, RNA in situ) PMID:14681479
- Fah: (TS22, RNA in situ) PMID:14681479
- Fam114a2: (TS22, RNA in situ) PMID:14681479
- Farp1: (TS22, RNA in situ) PMID:29791858
- Fars2 (phenylalanine-tRNA synthetase 2, mitochondrial): (TS22, RNA in situ) PMID:14681479
- Farsa: (TS22, RNA in situ) PMID:14681479
- Farsb: (TS22, RNA in situ) PMID:14681479
- Fasn: (TS22, RNA in situ) PMID:14681479
- Fdft1: (TS22, RNA in situ) PMID:14681479
- Fdps: (TS22, RNA in situ) PMID:14681479
- Fech: (TS22, RNA in situ) PMID:14681479
- Ferd3l: (TS19, RT-PCR) PMID:12217327; (TS28, RT-PCR) PMID:12217327; 2 more
- Fev: (TS22, RNA in situ) PMID:14681479
- Fgf1: (TS22, RNA in situ) PMID:14681479
- Fgf10: (TS22, RNA in situ) PMID:14681479
- Fgf11: (TS26, RNA in situ) PMID:10644718; (TS18, RNA in situ) PMID:8790420; 1 more
- Fgf12 (fibroblast growth factor 12): (TS22, RNA in situ) PMID:14681479
- Fgf13: (TS22, RNA in situ) PMID:14681479
- Fgf14: (TS22, RNA in situ) PMID:14681479
- Fgf15: (TS22, RNA in situ) PMID:14681479
- Fgf17 (fibroblast growth factor 17): (TS22, RNA in situ) PMID:14681479
- Fgf18: (TS22, RNA in situ) PMID:14681479
- Fgf2: (TS22, RNA in situ) PMID:14681479
- Fgf20: (TS22, RNA in situ) PMID:14681479
- Fgf3: (TS22, RNA in situ) PMID:14681479
- Fgf5: (TS22, RNA in situ) PMID:14681479
- Fgf6: (TS22, RNA in situ) PMID:14681479
- Fgf7: (TS22, RNA in situ) PMID:14681479
- Fgf8 (fibroblast growth factor 8): (TS22, RNA in situ) PMID:14681479
- Fgf9: (TS22, RNA in situ) PMID:14681479
- Fgfr1: (TS22, RNA in situ) PMID:14681479
- Fgfr2: (TS22, RNA in situ) PMID:14681479
- Fgfr3: (TS22, RNA in situ) PMID:14681479
- Fgfr4: (TS22, RNA in situ) PMID:14681479
- Fgl2: (TS21, immunohistochemistry) PMID:14742694
- Fh1: (TS22, RNA in situ) PMID:14681479
- Fhl1: (TS22, RNA in situ) PMID:14681479
- Fkbp3 (FK506 binding protein 3): (TS22, RNA in situ) PMID:14681479
- Flot1: (TS22, RNA in situ) PMID:14681479
- Fmo2: (TS22, RNA in situ) PMID:14681479
- Folr1: (TS22, RNA in situ) PMID:14681479
- Fosl2: (TS25, RNA in situ) PMID:7700631; (TS24, RNA in situ) PMID:7700631; 2 more
- Foxa1: (TS22, RNA in situ) PMID:14681479
- Foxa2: (TS22, RNA in situ) PMID:14681479
- Foxb1: (TS22, RNA in situ) PMID:14681479
- Foxb2: (TS22, RNA in situ) PMID:14681479
- Foxc2 (forkhead box C2): (TS22, RNA in situ) PMID:14681479
- Foxd1: (TS22, RNA in situ) PMID:14681479
- Foxd2: (TS22, RNA in situ) PMID:14681479
- Foxd3: (TS22, RNA in situ) PMID:14681479
- Foxe3: (TS22, RNA in situ) PMID:14681479
- Foxf2: (TS22, RNA in situ) PMID:14681479
- Foxi1: (TS22, RNA in situ) PMID:14681479
- Foxj1: (TS22, RNA in situ) PMID:14681479
- Foxj2: (TS22, RNA in situ) PMID:14681479
- Foxl1 (forkhead box L1): (TS22, RNA in situ) PMID:14681479
- Foxm1: (TS22, RNA in situ) PMID:14681479
- Foxn4: (TS22, RNA in situ) PMID:14681479
- Foxo3: (TS22, RNA in situ) PMID:14681479
- Frat2: (TS22, RNA in situ) PMID:14681479
- Frzb: (TS22, RNA in situ) PMID:14681479
- Ftcd (formiminotransferase cyclodeaminase): (TS22, RNA in situ) PMID:14681479
- Fth1: (TS22, RNA in situ) PMID:14681479
- Fubp3: (TS22, RNA in situ) PMID:14681479
- Fuca1 (fucosidase, alpha-L- 1, tissue): (TS22, RNA in situ) PMID:14681479
- Fuca2: (TS22, RNA in situ) PMID:14681479
- Fyn: (TS20, immunohistochemistry) PMID:8058305; (TS22, RNA in situ) PMID:14681479; 1 more
- Fzd1: (TS22, RNA in situ) PMID:14681479
- Fzd10: (TS22, RNA in situ) PMID:14681479
- Fzd2: (TS22, RNA in situ) PMID:14681479
- Fzd3: (TS20, RNA in situ) PMID:16487141; (TS22, RNA in situ) PMID:16487141; 1 more
- Fzd4: (TS22, RNA in situ) PMID:14681479
- Fzd5: (TS22, RNA in situ) PMID:14681479
- Fzd6: (TS22, RNA in situ) PMID:14681479
- Fzd7: (TS22, RNA in situ) PMID:14681479
- Fzd8: (TS22, RNA in situ) PMID:14681479
- G3bp1: (TS22, RNA in situ) PMID:14681479
- G6pc3: (TS22, RNA in situ) PMID:14681479
- G6pd2: (TS22, RNA in situ) PMID:14681479
- Gaa (glucosidase, alpha, acid): (TS22, RNA in situ) PMID:14681479
- Gabpa: (TS22, RNA in situ) PMID:14681479
- Gabrb1: (TS22, RNA in situ) PMID:14681479
- Gabrb2: (TS22, RNA in situ) PMID:14681479
- Gabre: (TS22, RNA in situ) PMID:14681479
- Gad1: (TS22, RNA in situ) PMID:14681479; (TS17, RNA in situ) PMID:10931484
- Gad2: (TS17, RNA in situ) PMID:10931484; (TS22, RNA in situ) PMID:14681479
- Gadd45a: (TS14, RNA in situ) PMID:21843656
- Gadd45g: (TS22, RNA in situ) PMID:14681479
- Gale: (TS22, RNA in situ) PMID:14681479
- Galk1: (TS22, RNA in situ) PMID:14681479
- Galk2 (galactokinase 2): (TS22, RNA in situ) PMID:14681479
- Galm: (TS22, RNA in situ) PMID:14681479
- Galnt1: (TS22, RNA in situ) PMID:14681479; (TS20, RNA in situ) PMID:11159923
- Galnt10: (TS22, RNA in situ) PMID:14681479
- Galnt12: (TS22, RNA in situ) PMID:14681479
- Galnt13: (TS22, RNA in situ) PMID:14681479
- Galnt14: (TS22, RNA in situ) PMID:14681479
- Galnt16: (TS22, RNA in situ) PMID:14681479
- Galnt17: (TS22, RNA in situ) PMID:14681479
- Galnt18: (TS22, RNA in situ) PMID:14681479
- Galnt2: (TS20, RNA in situ) PMID:11159923
- Galnt3: (TS22, RNA in situ) PMID:14681479
- Galnt7: (TS20, RNA in situ) PMID:11159923; (TS22, RNA in situ) PMID:14681479
- Galnt9: (TS22, RNA in situ) PMID:14681479
- Galntl6: (TS22, RNA in situ) PMID:14681479
- Gan: (TS22, RNA in situ) PMID:14681479
- Ganab: (TS22, RNA in situ) PMID:14681479
- Gapdh: (TS22, RNA in situ) PMID:14681479
- Gapvd1: (TS23, RNA in situ) PMID:21267068
- Gars1: (TS22, RNA in situ) PMID:14681479
- Gart: (TS22, RNA in situ) PMID:14681479
- Gas1: (TS22, RNA in situ) PMID:14681479
- Gas5: (TS22, RNA in situ) PMID:14681479
- Gata1: (TS22, RNA in situ) PMID:14681479
- Gata2: (TS22, RNA in situ) PMID:14681479
- Gata3: (TS22, RNA in situ) PMID:14681479
- Gata4: (TS21, immunohistochemistry) PMID:9722184
- Gba1: (TS16, RNA in situ) PMID:11749048; (TS20, RNA in situ) PMID:11749048; 3 more
- Gba2: (TS24, RNA in situ) PMID:15226823
- Gbe1 (1,4-alpha-glucan branching enzyme 1): (TS22, RNA in situ) PMID:14681479
- Gbgt1: (TS22, RNA in situ) PMID:14681479
- Gbp2: (TS22, RNA in situ) PMID:14681479
- Gbx2: (TS14, RNA in situ) PMID:11731459; (TS22, RNA in situ) PMID:14681479
- Gcat: (TS22, RNA in situ) PMID:14681479
- Gch1: (TS22, RNA in situ) PMID:14681479
- Gck: (TS22, RNA in situ) PMID:14681479
- Gclc: (TS22, RNA in situ) PMID:14681479
- Gclm: (TS22, RNA in situ) PMID:14681479
- Gcnt1: (TS22, RNA in situ) PMID:14681479
- Gcnt2: (TS22, RNA in situ) PMID:14681479
- Gcsh: (TS22, RNA in situ) PMID:14681479
- Gdf11: (TS22, RNA in situ) PMID:16964608
- Gdi2: (TS27, RNA in situ) PMID:7543319; (TS22, RNA in situ) PMID:14681479
- Gfap: (TS22, RNA in situ) PMID:14681479
- Gfi1: (TS22, RNA in situ) PMID:14681479
- Gfpt1: (TS22, RNA in situ) PMID:14681479
- Gfra1: (TS23, RNA in situ) PMID:9697851
- Ggt6: (TS22, RNA in situ) PMID:14681479
- Ggt7: (TS22, RNA in situ) PMID:14681479
- Ghitm: (TS22, RNA in situ) PMID:14681479
- Ghrh: (TS22, RNA in situ) PMID:14681479
- Ghrl: (TS22, RNA in situ) PMID:14681479
- Gins1: (TS22, RNA in situ) PMID:14681479
- Gja1: (TS22, RNA in situ) PMID:14681479
- Gjb2: (TS22, RNA in situ) PMID:14681479
- Glb1: (TS22, RNA in situ) PMID:14681479
- Glce: (TS22, RNA in situ) PMID:14681479
- Gldc: (TS22, RNA in situ) PMID:14681479
- Gli3: (TS22, RNA in situ) PMID:14681479
- Glrb: (TS22, RNA in situ) PMID:14681479
- Glrx: (TS22, RNA in situ) PMID:14681479
- Glrx2: (TS22, RNA in situ) PMID:14681479
- Gls: (TS22, RNA in situ) PMID:14681479
- Gls2: (TS22, RNA in situ) PMID:14681479
- Glud1: (TS22, RNA in situ) PMID:14681479
- Glul (glutamate-ammonia ligase): (TS22, RNA in situ) PMID:14681479
- Gm20186: (TS22, RNA in situ) PMID:14681479
- Gmds: (TS22, RNA in situ) PMID:14681479
- Gmppb (GDP-mannose pyrophosphorylase B): (TS22, RNA in situ) PMID:14681479
- Gmpr: (TS22, RNA in situ) PMID:14681479
- Gmpr2: (TS22, RNA in situ) PMID:14681479
- Gmps: (TS22, RNA in situ) PMID:14681479
- Gnai2 (G protein subunit alpha i2): (TS22, RNA in situ) PMID:14681479
- Gnao1: (TS22, RNA in situ) PMID:14681479
- Gne: (TS22, RNA in situ) PMID:14681479
- Gng10: (TS23, RNA in situ) PMID:21267068
- Gnmt: (TS22, RNA in situ) PMID:14681479
- Gnpat: (TS22, RNA in situ) PMID:14681479
- Gnpnat1 (glucosamine-phosphate N-acetyltransferase 1): (TS22, RNA in situ) PMID:14681479
- Gnrh1 (gonadotropin releasing hormone 1): (TS21, immunohistochemistry) PMID:9722184
- Gns: (TS22, RNA in situ) PMID:14681479
- Golga4: (TS22, RNA in situ) PMID:14681479
- Got1: (TS22, RNA in situ) PMID:14681479
- Got2: (TS22, RNA in situ) PMID:14681479
- Gpam: (TS22, RNA in situ) PMID:14681479
- Gpc1: (TS21, immunohistochemistry) PMID:9438425
- Gpd1: (TS22, RNA in situ) PMID:14681479
- Gpd1l: (TS22, RNA in situ) PMID:14681479
- Gpd2: (TS22, RNA in situ) PMID:14681479
- Gpi1: (TS22, RNA in situ) PMID:14681479
- Gpld1: (TS22, RNA in situ) PMID:14681479
- Gpr101: (TS22, RNA in situ) PMID:14681479
- Gpr6 (G protein-coupled receptor 6): (TS28, RNA in situ) PMID:16602821
- Gpr88: (TS22, RNA in situ) PMID:14681479
- Gprin1: (TS20, RNA in situ) PMID:18729205; (TS21, RNA in situ) PMID:18729205; 1 more
- Gpt: (TS22, RNA in situ) PMID:14681479
- Gpt2: (TS22, RNA in situ) PMID:14681479
- Gpx1: (TS22, RNA in situ) PMID:14681479
- Gpx2: (TS22, RNA in situ) PMID:14681479
- Gpx3 (glutathione peroxidase 3): (TS22, RNA in situ) PMID:14681479
- Gpx4: (TS26, RNA in situ) PMID:16458079; (TS15, RNA in situ) PMID:16458079; 5 more
- Gpx6: (TS22, RNA in situ) PMID:14681479
- Gpx7: (TS22, RNA in situ) PMID:14681479
- Gpx8: (TS22, RNA in situ) PMID:14681479
- Grb10: (TS23, RNA in situ) PMID:21267068
- Grb2: (TS15, RNA in situ) PMID:7689150
- Grhl2: (TS22, RNA in situ) PMID:14681479
- Grhpr: (TS22, RNA in situ) PMID:14681479
- Gria1: (TS22, RNA in situ) PMID:14681479
- Grik1 (glutamate receptor, ionotropic, kainate 1): (TS22, RNA in situ) PMID:14681479
- Grin1: (TS22, RNA in situ) PMID:14681479
- Grm1: (TS22, RNA in situ) PMID:14681479
- Grm3: (TS22, RNA in situ) PMID:14681479
- Grp: (TS22, RNA in situ) PMID:14681479
- Gsc (goosecoid homeobox): (TS22, RNA in situ) PMID:14681479
- Gsn: (TS22, RNA in situ) PMID:14681479
- Gss (glutathione synthetase): (TS22, RNA in situ) PMID:14681479
- Gsta1: (TS22, RNA in situ) PMID:14681479
- Gsta13: (TS22, RNA in situ) PMID:14681479
- Gsta2: (TS22, RNA in situ) PMID:14681479
- Gsta3: (TS22, RNA in situ) PMID:14681479
- Gsta4: (TS22, RNA in situ) PMID:14681479
- Gstm1: (TS22, RNA in situ) PMID:14681479
- Gstm2: (TS22, RNA in situ) PMID:14681479
- Gstm4: (TS22, RNA in situ) PMID:14681479
- Gstm5: (TS22, RNA in situ) PMID:14681479
- Gstm7: (TS22, RNA in situ) PMID:14681479
- Gsto1: (TS22, RNA in situ) PMID:14681479
- Gsto2: (TS22, RNA in situ) PMID:14681479
- Gstp1: (TS22, RNA in situ) PMID:14681479
- Gstp2: (TS22, RNA in situ) PMID:14681479
- Gstt1 (glutathione S-transferase, theta 1): (TS22, RNA in situ) PMID:14681479
- Gstz1: (TS22, RNA in situ) PMID:14681479
- Gsx1: (TS22, RNA in situ) PMID:14681479
- Gtf2e1: (TS22, RNA in situ) PMID:14681479
- Gtf2h2: (TS22, RNA in situ) PMID:14681479
- Gtf3c2: (TS22, RNA in situ) PMID:14681479
- Gucy1a1: (TS22, RNA in situ) PMID:14681479
- Gucy1a2: (TS22, RNA in situ) PMID:14681479
- Gucy1b1: (TS22, RNA in situ) PMID:14681479
- Gucy2f: (TS22, RNA in situ) PMID:14681479
- Guk1: (TS22, RNA in situ) PMID:14681479
- Gulo: (TS22, RNA in situ) PMID:14681479
- Gusb: (TS22, RNA in situ) PMID:14681479
- Gyg1 (glycogenin 1): (TS22, RNA in situ) PMID:14681479
- Gys1: (TS22, RNA in situ) PMID:14681479
- H2ac19: (TS23, RNA in situ) PMID:21267068
- H2bc4: (TS22, RNA in situ) PMID:14681479
- Hadh: (TS22, RNA in situ) PMID:14681479
- Hadha: (TS22, RNA in situ) PMID:14681479
- Hagh: (TS22, RNA in situ) PMID:14681479
- Haghl: (TS22, RNA in situ) PMID:14681479
- Hand1: (TS22, RNA in situ) PMID:14681479
- Hao2: (TS22, RNA in situ) PMID:14681479
- Hap1: (TS22, RNA in situ) PMID:14681479
- Hars1: (TS22, RNA in situ) PMID:14681479
- Has2: (TS22, RNA in situ) PMID:14681479
- Has3 (hyaluronan synthase 3): (TS22, RNA in situ) PMID:14681479
- Haus6: (TS22, RNA in situ) PMID:14681479
- Hcrt: (TS22, RNA in situ) PMID:14681479
- Hdc (histidine decarboxylase): (TS22, RNA in situ) PMID:14681479
- Hecw1: (TS22, RNA in situ) PMID:14681479
- Helz2: (TS22, RNA in situ) PMID:14681479
- Hepacam: (TS22, RNA in situ) PMID:14681479
- Hes1: (TS17, RNA in situ) PMID:16766699; (TS17, immunohistochemistry) PMID:16766699
- Hes3: (TS22, RNA in situ) PMID:14681479
- Hes6: (TS17, RNA in situ) PMID:10851137; (TS22, RNA in situ) PMID:14681479; 1 more
- Hexb: (TS22, RNA in situ) PMID:14681479
- Hgd: (TS22, RNA in situ) PMID:14681479
- Hgf: (TS22, RNA in situ) PMID:14681479
- Hif1a: (TS21, RNA in situ) PMID:9545558
- Hipk2: (TS15, RNA in situ) PMID:16537918; (TS22, RNA in situ) PMID:14681479; 1 more
- Hk1: (TS22, RNA in situ) PMID:14681479
- Hk2: (TS22, RNA in situ) PMID:14681479; (TS22, RNA in situ) PMID:17626619
- Hkdc1: (TS22, RNA in situ) PMID:14681479
- Hlf (HLF transcription factor, PAR bZIP family): (TS22, RNA in situ) PMID:14681479
- Hmbs: (TS22, RNA in situ) PMID:14681479
- Hmgcll1: (TS22, RNA in situ) PMID:14681479
- Hmgcs1: (TS22, RNA in situ) PMID:14681479
- Hmgcs2: (TS22, RNA in situ) PMID:14681479
- Hmgn1: (TS22, RNA in situ) PMID:14681479
- Hmox1: (TS22, RNA in situ) PMID:14681479
- Hmox2: (TS22, RNA in situ) PMID:14681479
- Hnf1b: (TS22, RNA in situ) PMID:14681479
- Hnf4a: (TS22, RNA in situ) PMID:14681479
- Hnrnpdl: (TS22, RNA in situ) PMID:14681479
- Homer1: (TS22, RNA in situ) PMID:14681479
- Hoxa2: (TS22, RNA in situ) PMID:14681479
- Hoxa3: (TS20, RNA in situ) PMID:2904354; (TS15, RNA in situ) PMID:2879244
- Hoxa9: (TS22, RNA in situ) PMID:14681479
- Hoxb4: (TS15, immunohistochemistry) PMID:10395784; (TS22, RNA in situ) PMID:14681479
- Hoxb9 (homeobox B9): (TS15, RNA in situ) PMID:9169049
- Hoxc6: (TS22, RNA in situ) PMID:14681479
- Hoxc8 (homeobox C8): (TS22, RNA in situ) PMID:14681479; (TS20, RNA in situ) PMID:2904354
- Hoxd10: (TS22, RNA in situ) PMID:14681479
- Hoxd11 (homeobox D11): (TS22, RNA in situ) PMID:14681479
- Hoxd4: (TS22, RNA in situ) PMID:14681479
- Hoxd8: (TS20, RNA in situ) PMID:1982431
- Hpgd: (TS22, RNA in situ) PMID:14681479
- Hpgds: (TS22, RNA in situ) PMID:14681479
- Hprt1: (TS22, RNA in situ) PMID:14681479
- Hs3st1: (TS22, RNA in situ) PMID:14681479
- Hs3st2: (TS22, RNA in situ) PMID:14681479
- Hs3st3a1: (TS22, RNA in situ) PMID:14681479
- Hs3st3b1: (TS22, RNA in situ) PMID:14681479
- Hs3st4: (TS22, RNA in situ) PMID:14681479
- Hs3st6: (TS22, RNA in situ) PMID:14681479
- Hs6st1: (TS22, RNA in situ) PMID:14681479
- Hs6st2: (TS22, RNA in situ) PMID:14681479
- Hs6st3: (TS22, RNA in situ) PMID:14681479
- Hsd11b1: (TS22, RNA in situ) PMID:14681479
- Hsd11b2: (TS22, RNA in situ) PMID:14681479
- Hsd17b10: (TS22, RNA in situ) PMID:14681479
- Hsd17b12: (TS22, RNA in situ) PMID:14681479
- Hsd17b4: (TS22, RNA in situ) PMID:14681479
- Hsd17b7: (TS22, RNA in situ) PMID:14681479
- Hsd3b1: (TS22, RNA in situ) PMID:14681479
- Hsd3b4: (TS22, RNA in situ) PMID:14681479
- Hsd3b6: (TS22, RNA in situ) PMID:14681479
- Hsd3b8: (TS22, RNA in situ) PMID:14681479
- Hsd3b9: (TS22, RNA in situ) PMID:14681479
- Hspa12a: (TS19, RNA in situ) PMID:16602821
- Hspb7: (TS22, RNA in situ) PMID:14681479
- Hspb8: (TS22, RNA in situ) PMID:14681479
- Htatsf1: (TS27, RNA in situ) PMID:16033648; (TS21, RNA in situ) PMID:16033648
- Hyal3: (TS22, RNA in situ) PMID:14681479
- Iars1: (TS22, RNA in situ) PMID:14681479
- Iars2: (TS22, RNA in situ) PMID:14681479
- Icmt: (TS22, RNA in situ) PMID:14681479
- Id4: (TS19, RNA in situ) PMID:8922523
- Ide: (TS22, RNA in situ) PMID:14681479
- Idh1: (TS22, RNA in situ) PMID:14681479
- Idh2: (TS22, RNA in situ) PMID:14681479
- Idh3a: (TS22, RNA in situ) PMID:14681479
- Idh3b: (TS22, RNA in situ) PMID:14681479
- Idh3g: (TS22, RNA in situ) PMID:14681479
- Idi1: (TS22, RNA in situ) PMID:14681479
- Ids: (TS20, RNA in situ) PMID:20503373; (TS17, RNA in situ) PMID:20503373
- Ifit1: (TS22, RNA in situ) PMID:14681479
- Ifit2: (TS22, RNA in situ) PMID:14681479
- Ifit3 (interferon-induced protein with tetratricopeptide repeats 3): (TS22, RNA in situ) PMID:14681479
- Ifnar1: (TS22, RNA in situ) PMID:14681479
- Ifngr2: (TS22, RNA in situ) PMID:14681479
- Igf1: (TS22, RNA in situ) PMID:14681479
- Igf2 (insulin-like growth factor 2): (TS22, RNA in situ) PMID:14681479
- Igf2bp1: (TS19, immunohistochemistry) PMID:27385015
- Igf2bp3: (TS19, immunohistochemistry) PMID:27385015
- Igfbpl1: (TS22, RNA in situ) PMID:14681479
- Igsf5: (TS22, RNA in situ) PMID:14681479
- Ikzf1: (TS22, RNA in situ) PMID:14681479
- Ikzf4: (TS18, RNA in situ) PMID:10218586
- Il10rb: (TS22, RNA in situ) PMID:14681479
- Il11ra1: (TS23, RNA in situ) PMID:21267068
- Il11ra2: (TS23, RNA in situ) PMID:21267068
- Impa1: (TS22, RNA in situ) PMID:14681479
- Impa2: (TS22, RNA in situ) PMID:14681479
- Impdh2 (inosine monophosphate dehydrogenase 2): (TS22, RNA in situ) PMID:14681479
- Inmt: (TS22, RNA in situ) PMID:14681479
- Inpp1 (inositol polyphosphate-1-phosphatase): (TS22, RNA in situ) PMID:14681479
- Inpp4a: (TS22, RNA in situ) PMID:14681479
- Inpp4b: (TS22, RNA in situ) PMID:14681479
- Inpp5a: (TS22, RNA in situ) PMID:14681479
- Inpp5d: (TS22, RNA in situ) PMID:14681479
- Inpp5e: (TS22, RNA in situ) PMID:14681479
- Inpp5j: (TS22, RNA in situ) PMID:14681479
- Inppl1: (TS22, RNA in situ) PMID:14681479
- Insm1: (TS22, RNA in situ) PMID:14681479
- Ip6k1: (TS22, RNA in situ) PMID:14681479
- Ip6k2: (TS22, RNA in situ) PMID:14681479
- Ippk: (TS22, RNA in situ) PMID:14681479
- Ireb2 (iron responsive element binding protein 2): (TS22, RNA in situ) PMID:14681479
- Irx1: (TS22, RNA in situ) PMID:14681479
- Irx2: (TS22, RNA in situ) PMID:14681479
- Irx3: (TS22, RNA in situ) PMID:14681479
- Isl1: (TS15, RNA in situ) PMID:29197504; (TS22, RNA in situ) PMID:14681479
- Islr2: (TS22, RNA in situ) PMID:14681479
- Itga3: (TS22, RNA in situ) PMID:14681479
- Itga4: (TS22, RNA in situ) PMID:14681479
- Itgb2: (TS22, RNA in situ) PMID:14681479
- Itpa: (TS22, RNA in situ) PMID:14681479
- Itpk1: (TS20, knock-in reporter) PMID:19482943; (TS22, RNA in situ) PMID:14681479
- Itpkb: (TS22, RNA in situ) PMID:14681479
- Itsn1: (TS22, RNA in situ) PMID:14681479
- Ivd (isovaleryl coenzyme A dehydrogenase): (TS22, RNA in situ) PMID:14681479
- Jade1: (TS20, knock-in reporter) PMID:14612400
- Jade3: (TS22, RNA in situ) PMID:14681479
- Jam2: (TS22, RNA in situ) PMID:14681479
- Jarid2: (TS22, RNA in situ) PMID:14681479
- Jmjd7: (TS22, RNA in situ) PMID:14681479
- Jtb (jumping translocation breakpoint): (TS19, RNA in situ) PMID:41155247
- Jun: (TS22, RNA in situ) PMID:14681479
- Jund: (TS22, RNA in situ) PMID:14681479
- Kansl2: (TS24, RNA in situ) PMID:15226823
- Kars1: (TS22, RNA in situ) PMID:14681479
- Kcne1 (potassium voltage-gated channel, Isk-related subfamily, member 1): (TS22, RNA in situ) PMID:14681479
- Kcne2: (TS22, RNA in situ) PMID:14681479
- Kcnip2: (TS22, RNA in situ) PMID:14681479
- Kcnj15: (TS22, RNA in situ) PMID:14681479
- Kcnj6: (TS22, RNA in situ) PMID:14681479
- Kcnk1: (TS24, RNA in situ) PMID:15226823
- Kcnn4: (TS22, RNA in situ) PMID:14681479
- Kdm1b: (TS22, RNA in situ) PMID:14681479
- Kera: (TS28, RNA in situ) PMID:16602821
- Kif11: (TS22, RNA in situ) PMID:14681479
- Kif15: (TS22, RNA in situ) PMID:14681479
- Kif4: (TS22, RNA in situ) PMID:14681479
- Kif5a: (TS22, RNA in situ) PMID:14681479
- Kif5b: (TS22, RNA in situ) PMID:14681479
- Kifc1: (TS22, RNA in situ) PMID:14681479
- Kifc2: (TS22, RNA in situ) PMID:14681479
- Kifc5b (kinesin family member C5B): (TS22, RNA in situ) PMID:14681479
- Kit (Kit proto-oncogene receptor tyrosine kinase): (TS22, RNA in situ) PMID:14681479
- Kitl: (TS22, RNA in situ) PMID:14681479
- Klf13: (TS22, RNA in situ) PMID:14681479
- Klf16: (TS16, RNA in situ) PMID:11744383
- Klf2: (TS22, RNA in situ) PMID:14681479
- Klf7: (TS22, RNA in situ) PMID:22988430
- Klhl25: (TS28, RNA in situ) PMID:15226823
- Kmo: (TS22, RNA in situ) PMID:14681479
- Kmt2b: (TS22, RNA in situ) PMID:14681479
- Kmt2d: (TS22, RNA in situ) PMID:14681479
- Kmt2e: (TS22, RNA in situ) PMID:14681479
- Kmt5c: (TS22, RNA in situ) PMID:14681479
- Kpna2: (TS22, RNA in situ) PMID:14681479
- Kpna4: (TS22, RNA in situ) PMID:14681479
- Kremen1: (TS22, RNA in situ) PMID:14681479
- Kyat1: (TS22, RNA in situ) PMID:14681479
- L1cam: (TS22, RNA in situ) PMID:14681479
- L2hgdh: (TS22, RNA in situ) PMID:14681479
- L3mbtl1: (TS22, RNA in situ) PMID:14681479
- Lalba: (TS22, RNA in situ) PMID:14681479
- Lamc1: (TS22, RNA in situ) PMID:14681479
- Lancl1: (TS22, RNA in situ) PMID:14681479
- Lap3: (TS22, RNA in situ) PMID:14681479
- Lars1: (TS22, RNA in situ) PMID:14681479
- Lcat: (TS22, RNA in situ) PMID:14681479
- Ldb3: (TS22, RNA in situ) PMID:14681479
- Ldha: (TS22, RNA in situ) PMID:14681479
- Ldhb: (TS22, RNA in situ) PMID:14681479
- Ldhc: (TS22, RNA in situ) PMID:14681479
- Lef1: (TS22, RNA in situ) PMID:14681479
- Lgr5: (TS19, RNA in situ) PMID:9920770; (TS20, RNA in situ) PMID:18191120; 1 more
